Organism: Mus musculus
Source: MSigDB 2026.2.Mm, Mammalian Phenotype Ontology

Members (171):
Adamts3 Adgra2 Aff3 Ak7 Ak8 Ank2 Ap4e1 Apaf1 Arfgef1 Arhgap5 Arid1b Arl2bp Asns Aspa Aspm Atat1 Atp1b2 Atxn1l B4galt2 Bbs1 Bbs2 Bbs4 Bbs5 Bbs7 Bicd2
Bloc1s2 Cables1 Cacna1c Casp9 Ccdc39 Ccdc65 Ccdc85c Cd247 Cdk5r1 Cdon Celsr2 Cep55 Cetn2 Cfap43 Cfap54 Chd7 Chl1 Clcn3 Clxn Col18a1 Csf1r Dag1 Dhcr7 Dlg5 Dnaaf2
Dnah5 Dpcd Dscam E2f5 Efcab3 Eif4h Eml1 Emx2 Fes Fgfr2 Fkrp Foxc1 Foxj1 Fscn1 Fzd3 Gdf7 Gdpd3 Gli3 Gmnc Hoatz Hsd17b2 Hsf1 Hsf2 Htt Hydin
Id4 Igf2bp1 Immt Jam3 Jhy Katnip Kdm4b Kif6 Kptn L1cam Lbr Llgl1 Lrp2 Lrp8 Lrrc4b Lrrc56 Lztfl1 Map1b Mapk8ip3 Maz Mboat7 Mcidas Mdm4 Mkks Msi1
Mvp Mycbp2 Myh10 Myo9a Naa10 Napa Ncald Nek1 Nfia Nfix Nme7 Nosip Npas3 Nr2f1 Nrdc Odad3 Opa1 Ophn1 Pax3 Pcp4 Pdcd6ip Pde11a Phgdh Pkd1 Pomgnt1
Ppard Ppm1l Prickle1 Psen1 Ptpn9 Rnd3 Rsph9 Scrib Sdccag8 Slc1a4 Slc25a12 Slx4 Smarcb1 Smarcc1 Sox2 Spag17 Spag6l Spef2 Sptan1 Sspo Ssr2 Tal2 Tdo2 Tet1 Thap11
Tmem138 Trappc9 Trim67 Trim71 Trip6 Trp53bp2 Trp73 Tsku Tuba1a Uchl5 Ulk4 Usp18 Vac14 Vangl2 Vax1 Wasf1 Wdfy3 Zc3h14 Zfp423 Zic2 Zic5

Gene set: MP_ABNORMAL_LATERAL_VENTRICLE_MORPHOLOGY
any structural anomaly of the cavity in each of the cerebral hemispheres derived from the cavity of the embryonic neural tube; they are separated from each other by the septum pellucidum, and each communicates with the third ventricle by the foramen of Monro, through which also the choroid plexuses of the lateral ventricles become continuous with that of the third ventricle
Exact source: MP:0000823
